Organism: Homo sapiens
Source: Rat Genome Database disease ontology annotations
Evidence codes: IAGP association of genotype and phenotype

Genes annotated directly (1):
- PRODH (proline dehydrogenase 1): IAGP from ClinVar PMID:12217952; IAGP from ClinVar PMID:24033266; IAGP from ClinVar PMID:25741868 | susceptibility, IAGP from OMIM

Disease: schizophrenia 4
A schizophrenia that has material basis in an autosomal dominant mutation of the PRODH gene on chromosome 22q11.21.
Identifier: DOID:0070080
Synonyms: SCHIZOPHRENIA SUSCEPTIBILITY LOCUS, CHROMOSOME 22q11-RELATED; SCZD4
Parent terms: is a autosomal dominant disease; is a schizophrenia
